mitochondrial protein catabolic process
Homo sapiens, Gene Ontology annotations

The chemical reactions and pathways resulting in the breakdown of a mitochondrial protein. This process is necessary to maintain the healthy state of mitochondria and is thought to occur via the induction of an intramitochondrial lysosome-like organelle that acts to eliminate the damaged oxidised mitochondrial proteins without destroying the mitochondrial structure.

Identifier: GO:0035694
Synonyms: catabolism of mitochondrial protein; degradation of damaged mitochondrial protein
Parent terms: is a protein catabolic process; part of mitochondrion organization
Aspect: biological process
Evidence codes: IBA biological aspect of ancestor; IDA direct assay; IEA electronic annotation; IMP mutant phenotype; TAS traceable author statement

Genes annotated directly (10):
- BNIP3L (BCL2 interacting protein 3 like): involved in, IMP PMID:21264228
- BNIP3 (BCL2 interacting protein 3): involved in, IMP PMID:22292033
- YME1L1 (YME1 like 1 ATPase): involved in, IMP PMID:27495975; IMP PMID:27786171; IDA PMID:29301859
- AFG1L (AFG1 like ATPase): involved in, IMP PMID:26759378
- PRKACA (protein kinase cAMP-activated catalytic subunit alpha): involved in, TAS
- CLPP (caseinolytic mitochondrial matrix peptidase proteolytic subunit): involved in, TAS
- LONP1 (lon peptidase 1, mitochondrial): involved in, IDA PMID:37327776; TAS
- SPATA18 (spermatogenesis associated 18): involved in, IMP PMID:21264221; IMP PMID:21264228; IEA; IBA
- HTRA2 (HtrA serine peptidase 2): involved in, TAS
- PISD (phosphatidylserine decarboxylase): involved in, IMP PMID:30858161
